histone methacryltransferase activity
Macaca mulatta, Gene Ontology annotations

Catalysis of the reaction: 2-methylpropenoyl-CoA + L-lysyl-[protein] = N6-methacrylyl-L-lysyl-[protein] + CoA + H+. Methacryl-CoA is a synonym of 2-methylpropenoyl-CoA.

Identifier: GO:0140218
Synonyms: histone 2-methylpropenoyl transferase activity
Parent terms: is a histone modifying activity
Aspect: molecular function
Evidence codes: IEA electronic annotation

Genes annotated directly (1):
- HAT1 (histone acetyltransferase 1): enables, IEA
